Phenotype: 20S rRNA precursor absent from cell
Species: Schizosaccharomyces pombe
Database: PomBase single-locus phenotype annotations
Description: A cell phenotype observed in the vegetative growth phase of the life cycle in which the amount of 20S rRNA precursor measured in a cell is too low to detect.
Identifier: FYPO:0007065
Synonyms: 20S rRNA precursor absent from cell during vegetative growth; 20S rRNA precursor transcripts absent from cell during vegetative growth; undetectable 20S rRNA precursor level during vegetative growth
Parent terms: is a RNA absent from cell during vegetative growth; is a altered rRNA or precursor level

Genes whose perturbation gives this phenotype (1):
- utp24 (rRNA endonuclease Utp24): utp24+ (wild_type, Knockdown, transcript expression level) PMID:29641590
